# Helix-turn-helix transcription factors (HTH)

Organism: Drosophila melanogaster
Source: FlyBase gene groups

Tea domain transcription factors (TEATF) (1):
sd

A-t rich interaction domain transcription factors (ARID-TF) (1):
- retn (retained)

Homeobox transcription factors (HBTF) (102):
Dr, HHEX, zen2, unpg, tup, CG11617, Vsx2, ct, tin, pdm3, unc-4, Dfd, onecut, caup, repo, cad, ey, exex, Ubx, Hmx, inv, zfh2, Six4, ara, hth,
CG11294, Pph13, eyg, scro, al, achi, pb, Lim3, toy, en, NK7.1, CG11085, exd, slou, Antp, lbl, OdsH, Scr, abd-A, ftz, pros, vvl, prd, B-H2, Drgx,
lab, gsb-n, HGTX, CG9876, bap, Gsc, eve, ind, E5, bcd, nub, CG15696, Lim1, lms, Abd-B, Dbx, acj6, btn, CG32532, dve, Lmx1a, bsh, zen, B-H1, PHDP,
ems, Dll, toe, oc, Rx, zfh1, CG34367, lbe, CG18599, C15, Optix, gsb, pdm2, ap, vnd, Awh, Vsx1, CG4328, ro, Ptx1, vis, otp, CG34031, hbn, so,
H2.0, mirr

Madf-bess domain transcription factors (MADF-BESS-TF) (3):
Adf1, stwl, Dlip3

Fork head box transcription factors (FOX) (19):
- bin (biniou)
- CG32006 (uncharacterized protein)
- CHES-1-like (Checkpoint suppressor 1-like)
- Crg-1 (Circadianly Regulated Gene)
- croc (crocodile)
- fd102C (forkhead domain 102C)
- fd19B (forkhead domain 19B)
- fd3F (forkhead domain 3F)
- fd59A (forkhead domain 59A)
- fd96Ca (forkhead domain 96Ca)
- fd96Cb (forkhead domain 96Cb)
- fkh (fork head)
- FoxK (Forkhead box K)
- FoxL1 (Forkhead box L1)
- foxo (forkhead box, sub-group O)
- FoxP (Forkhead box P)
- jumu (jumeau)
- slp1 (sloppy paired 1)
- slp2 (sloppy paired 2)

Paired transcription factors (PRDTF) (10):
- ey (eyeless)
- eyg (eyegone)
- gsb (gooseberry)
- gsb-n (gooseberry-neuro)
- Poxm (Pox meso)
- Poxn (Pox neuro)
- prd (paired)
- sv (shaven)
- toe (twin of eyg)
- toy (twin of eyeless)

Pipsqueak transcription factors (PSQ) (13):
psq rib danr CG15812 CG3726 bab1 CG8924 dany lov bab2 dan BtbVII Eip93F

Sant-myb domain transcription factors (SANT-MYB-TF) (4):
- apt (apontic)
- Bdp1 (B double prime 1)
- Myb (Myb oncogene-like)
- Pbp95 (PSEA-binding protein 95kD)

Identifier: FBgg0000746
Parent terms: subgroup of Transcription factors (TFS)
Child terms with annotated genes: Tea domain transcription factors (TEATF) (1); A-t rich interaction domain transcription factors (ARID-TF) (1); Homeobox transcription factors (HBTF) (102); Madf-bess domain transcription factors (MADF-BESS-TF) (3); Fork head box transcription factors (FOX) (19); Paired transcription factors (PRDTF) (10); Pipsqueak transcription factors (PSQ) (13); Sant-myb domain transcription factors (SANT-MYB-TF) (4)
